# dendritic tree

Organism: Rattus norvegicus
Source: Gene Ontology annotations
Aspect: cellular component
Further genes annotated only to more specific terms: 863
Evidence codes: IDA direct assay; IEA electronic annotation; ISO sequence orthology; ISS sequence or structural similarity

The entire complement of dendrites for a neuron, consisting of each primary dendrite and all its branches.

Genes annotated directly (3):
- Cx3cr1 (C-X3-C motif chemokine receptor 1): located in, IDA (part of hippocampal neuron) PMID:10869418
- Elovl5 (ELOVL fatty acid elongase 5): located in, ISS; IEA; ISO
- Rit2 (Ras-like without CAAX 2): located in, ISS; IEA; ISO

Identifier: GO:0097447
Parent terms: is a neuron projection; part of somatodendritic compartment
Child terms with annotated genes: dendrite (864)
